RPL35
Homo sapiens, Enrichr library huMAP

Set type: proteins that physically interact with the named protein or belong to its complex
Resource: http://proteincomplexes.org/

Genes (64):
ATP5PO, EBNA1BP2, EEF1A1, EEF1G, EEF2, FAU, G3BP1, HNRNPC, HNRNPU, HSP90AB1, MTHFD1, MTHFD1L, NAP1L1, NOLC1, NPM1, RPL10, RPL10A, RPL11, RPL12, RPL13, RPL14, RPL21, RPL22, RPL23A, RPL26,
RPL26L1, RPL27, RPL27A, RPL3, RPL30, RPL34, RPL35A, RPL36AL, RPL37, RPL39, RPL6, RPL7, RPLP0, RPLP2, RPS14, RPS15, RPS15A, RPS17, RPS20, RPS25, RPS27, RPS27A, RPS3, RPS3A, RPS4X,
RPS5, RPS7, RPS8, RPS9, RPSA, RRBP1, SLC25A5, SLC25A6, SRP14, SSB, TSR1, TUFM, UBA52, YBX1
